Organism: Homo sapiens
Source: Harmonizome dataset Klijn et al., Nat. Biotechnol., 2015 Cell Line Gene Expression Profiles
Set type: cell line
Association: gene-cell line associations by differential expression of gene across cell lines
Measurement: gene expression by RNA-seq

High expression (783):
GCSH TNNC1 TENT4B VPS35 SLC25A13 TPMT ZNF425 NRCAM DLD RARS1 FBXW11 FTH1P3 PHACTR4 VAMP7 LNPEP RNF144B SSC4D RAB11FIP2 FLJ23867 COPB2 SLC38A1 PPP1R12C LOC100130331 LOC124685 WAPL
RDH13 IMMP2L SNX2 PANK3 WWC2 PRICKLE1 CYFIP1 PKD1L2 HSP90AA4P SHCBP1 ETF1 CCDC186 OSBPL11 PARG CBLL1 ZNF765 SLC26A2 RHPN2 SEPTIN8 BBX UBE2D2 TWF1 OPHN1 DIAPH1 HSPA4
GFOD1 PHACTR2 BRD7 DRC12 LARP1 ZNF525 KLHDC10 AMOTL2 USP33 KCTD1 NEDD9 SCYL2 CCNJL SLC25A23 MYADM CSRP1 SFT2D2 WLS BET1 CENPW WAC-AS1 CCDC6 STMP1 NDUFA3 KDM6A
ANKRD36BP1 SCAF11 HEATR3 LOC100505991 PPP2R3A UBE2H PAPOLA ZNF845 ITGB8 PPP1CB COG5 WWC1 ZNF41 SEM1 ZNF584 REXO2 TPK1 NIPA2 CNOT4 RAB13 RBM7 SMIM13 ARFGEF1 FABP6 TAGLN
RNF7 LMOD1 FAT2 TFPT NUP210L SHROOM3 RNY5 BMPR1A NUP205 MTRNR2L1 AFF4 CLINT1 APOL1 HSP90AB2P LOC100507291 NUP153 PPIC HECTD1 HEXIM1 RFXANK CCN1 SCN1B MASTL PLEKHA8P1 CALD1
CENPBD2P NCOA4 RAB2A MYL6 YME1L1 CAPN12 DEK ATP5MG E2F3 ZKSCAN3 ZMAT2 CCNE1 PDCD10 GMPS GCNT2 CCNY CD47 VCL ISOC2 PATJ TMEM38A PHLDB2 RAB21 DCUN1D5 HUWE1
LRRC37A6P GBP1 SCD5 SKP1P2 TMEM140 RTKN2 RAI14 LHPP NOMO3 PRPF31 RBM27 CCDC81 GXYLT2 THNSL1 ZNF813 MACROD2 ITFG1 MCUR1 TRIM38 ARID5B GPATCH1 ERCC4 EPPK1 CISD1 SLC35B3
EIF5AL1 ACTG1 KIF3A HDIP1 TUBGCP5 MIR2110 STON2 C22orf15 ZNF761 RNF14 ARK2N HM13 ATP5PF FGF18 MIGA1 MRS2 RSPO1 PLS3 EFR3A USP28 MTMR10 PPA1 ZNF324 CHORDC1 GK5
MAML2 LEPROT DNAJB13 FAM53C RRAGB FBLIM1 IVNS1ABP AFDN CEP295 NMD3 TUBA8 C2orf92 CHCHD3 TBCE GP6 TEAD2 ACKR2 AIF1L PDXDC1 PNCK DECR1 PPP4R2 ATP5MF HLCS CSE1L
CYREN YWHAB GXYLT1 CACUL1 KIAA1191 VPS26A PNKD TPM4 MTMR2 ZNHIT6 FABP3 RAD50 CXADR ARHGAP35 TTC1 SRPK2 ZNF766 CWC15 GPR137C TES ATP13A3 ATP6V0E1 CELSR1 GTF2A1 THAP5
FEM1C VPS50 ANKHD1 GPX3 SYNPO EXOC2 DUS4L DEGS1 ASB14 PTGS1 GLDC ATP5MF-PTCD1 TENT5B C11orf16 MYH14 ZCRB1 JRKL CAPZA2 PHKB CUL2 PPP1R12B SPON1 TASOR2 MRAS OTUD6B
ZBED8 KMT2E PRXL2A NDUFB1 KDM3B PDCD5 AK4 TRIP11 DYRK2 NEXN ZNF160 NUAK1 PPFIBP1 ZNF473 COL9A2 UQCRQ UBR3 PSMC2 YAP1 WDR91 CDK16 BEND3P3 RWDD2B TMEM123 MKLN1
ZC3H14 CEP70 PRKCI ARHGAP29 CD2AP KAZN MECOM SLC51A UBTD2 LOC100506870 NOL7 KPNA4 HIVEP1 DDX6 HSPA9 ANKHD1-EIF4EBP3 CSNK1A1 LOC644936 ATP5PO ATAD1 PET100 SHLD2 ZNF608 SKP1 RAD54B
RND3 NDST1 SNX24 EGLN3 IPMK URI1 TMED10P1 ANAPC13 SLC48A1 RYK GPI FBXL17 C17orf107 PCBD1 PNPLA8 CSRNP2 STING1 PORCN AZIN1 RPAP2 DNAJA2 LOC643387 RHOBTB3 OTUD1 KPNA1
NDUFV3 TIMM17A HNRNPA3P1 MPC1 PRDX6 SGPL1 CDKAL1 PRKX ZNF148 IFT22 CCDC192 VDAC2 KIAA1217 PXDC1 APC LOC100506476 SAMD4A HPD BCAM MRPL33 MIER1 ATP6V1A LARS1 LAMP1 TBCEL
KDM1B EPS8L1 IDE TLE1 LLPH MYL9 RAB11FIP4 XPR1 AP1M2 CNEP1R1 ATR RAB30-DT MIR4709 TPRKB GFM1 PPP1R3B ARPC1A PIAS3 SLC37A3 PIGK TBC1D7 LSM8 C3 ZBED8L CCDC183-AS1
SEC61G LOC727896 LAMA3 GPT2 LYRM1 IFI30 HEATR5A PWWP2A CCDC121 MFAP3 GRPEL2 SMIM30 ZKSCAN1 ZNF773 RANBP9 BPHL SLAIN2 SIK3 TMEM117 ARPC5 MAP4K3 MICOS10 ASCC1 EFCAB11 CDYL
DCTN5 ZFP62 FAM149B1 HIBCH SDC4 NMT1 DENND10P1 GET1 PFDN1 ABCC1 CMTM6 NDUFB3 SAR1A REV3L ULK4 CDC37L1 ARID2 LOC100268168 APPL1 SCARNA10 ZNF28 NAPEPLD MARCHF5 PHGDH MORN3
PPP2R5A NTN1 COX17 TIMM23 RASA2 MEIS1 TRRAP PIN4 RAPGEF3 SNHG16 CBL TRIM52-AS1 TAF13 RPP14 ARMC10 SSBP1 CP COMMD7 ORC5 TRMT1L MXRA7 PKP2 ZNF252P RINT1 SPICE1
MYH9 DNASE2 ARID4B TMEM86A OSGIN2 MYBL2 ZNF616 DRC10 PHC3 POP4 ZSCAN22 NPC2 PARD3B MIR4775 NMNAT1 HKDC1 DMKN TMEM267 NOMO1 FNIP1 PKNOX1 KDM5B C6orf62 ZNF611 PTTG1IP
CBX5 TNKS2-DT RIGI ABLIM1 ANKIB1 ERGIC1 FNBP1L MIR3198-2 PLGRKT FAM20A ITSN1 COPA CUX1 UBE2MP1 FMR1-AS1 ABCD3 NBEAL1 CHMP2A BPGM LTN1 ANKRD27 VLDLR MCU CBY1 ANXA9
SPDYE3 TAF1L GTPBP8 UBE2E2 LDB3 CARMIL1 LRRC58 GTF2E1 CERT1 SLC20A2 RHEB GCC1 MPP7 JADE3 EFNB2 NSD1 EEF1E1-BLOC1S5 FERMT2 PPP2R1A STAU2 ERMP1 COX7B RALGAPB PLEKHG1 ZNF462
GNS HINT1 BCORL1 APOO HMGN1 MED17 WAC DSP SLC17A5 EPHB4 CETN2 SIAH1 SMC4 SAMTOR SSH2 GPD1L LIMS1 ACTN4 TTPAL RAB42 SMG1 PAX8 UBE2M CNOT8 CAMKMT
CCNYL1 ACSF2 EEF1E1 PHOX2A RPL26L1 SLC35F5 ZNF784 RPS26 ZNF468 S100A13 RUFY1 HARS1 SIMC1 GRAMD2B UBE2W FMR1 LSM14A NAA50 KPNA6 HIBADH ARHGAP42 FRS2 MRE11 ARHGEF37 TTC39C
GARRE1 CREG1 AGFG2 POLH SOD1 USP54 RPP40 UBE4A RIPK2 SLX1A-SULT1A3 ANKRD13C-DT OTUD6B-AS1 CDR2 CENPI AFAP1L2 CEP20 HDAC9 YAF2 TUT7 EIF4EBP2 FAM162A TNS1 PCYOX1 DOCK7 ZNF480
ZNF81 AKAP19 MAPK9 PDZD2 MFGE8 COP1 SH2B2 PRKACA PRR34-AS1 CDK2 VPS35L MRPS33 CNN1 DCP2 RANBP6 DGLUCY GLMN SERPINB9 RAB3D PRIM2 PAK1IP1 SVIL SULT1A3 SLC35E1 LCOR
ZNF768 HNRNPUL2 STT3A MED7 LIMK2 BPNT2 BUD31 CCDC85C NF2 REPS2 TBC1D9B U2SURP PLEKHA4 KCNE2 GLIS3 ZNF623 NMU RASAL1 LAPTM4B BLOC1S5 PGRMC1 SNX19 RRN3 ABHD8 DBF4
SSB MYL6B LOC100506136 EXOC4 SSR1 ABHD3 DIAPH3 TRAK1 USP31 PURB UXS1 ZKSCAN5 TMED9 PI4KA HMGN3 LYSET IL17RD CCT8 VPS41 UROS KCMF1 PUS7L EVI5L ZMYM1 GOLGA4
SCUBE3 KRABD5 PADI2 PPIP5K2 SEC24A SRSF8 PTCD1 STRN UBE2B SCARNA9 GSKIP RPL7 STX6 TMCC1 DYDC2 EPB41L4A ERFE PHAX REP15 ZNF816 CCDC183 PMS2P1 LONP2 GMDS BRI3
ASNS SEC14L1 WBP11P1 ZNF250 LCMT1 TMEM139 MECR SF3B6 RAB18 GSTP1 SYDE2 ZNF304 EFCAB14-AS1 ECD PKN2 RYR1 TMEM14C ATP6AP2 BRD10 RLIM EXOC8 SYPL1 ZSCAN26 LOC100507577 TUFT1
HGD DFFA GBP2 TMEM192 ABCB7 SLU7 CANX SPDL1 ERCC6L PRKCSH RGL3 IGFBP2 TGIF2 PVR RBMXL1 CDKL5 RPL35A FDX2 KRIT1 DEPDC1 BRK1 EFCAB10 ANKRD6 STX12 PIP4K2C
NANOS1 RDH10 MTRNR2L8 PRR14L RYBP ACTR3B QSOX1 FARS2

Low expression (790):
BRD9, CYP27B1, MIR1307, NDUFS6, EXOC3-AS1, EXOC3, CCDC127, CFAP53, AP5Z1, LOC441124, NAGS, BORCS7, KHNYN, FAM174C, MRPL10, C4B, TSC1, STN1, SFT2D3, LOC389247, NCBP2AS2, C4A, TDRD3, MSS51, KPTN,
SLC9A3-OT1, SNORD4B, CCDC39, LUC7L, PDCD6, CLPTM1L, C1orf35, SDR39U1, ZNF213-AS1, C4B_2, TINF2, AHRR, REC8, SNORD16, SNORD15B, SNORA3A, CROCCP2, CBLN3, SNORA68, TSSK4, LOC646719, OVGP1, MRPL27, TEN1-CDK3, SNORA17B,
MZT2A, CIRBP-AS1, NUDT4B, GTF3C5, CYP2D6, ATP5F1D, TEN1, NPIPA5, LINC00526, COASY, SMPD3, CIRBP, MAPRE2, METTL22, KLHL17, CCDC12, EXOSC6, TYW1B, FAM229A, MRPL38, MRPL46, GABPB1-AS1, UQCRH, ZDHHC11, CDNF,
TPPP, RABGGTA, TRUB2, UQCRHL, MBD3, MRPL36, PMS2CL, LOC100288069, LINC00921, CNNM2, MGC16275, NELFB, HCG27, LOC642236, CTDP1, C8orf76, ZHX1-C8orf76, TM9SF1, CCT6A2P, NAGLU, ANKRD23, MRM3, KIF9-AS1, SLC31A2, LRRC41,
PARD6G-AS1, SLC7A6OS, NAA80, E4F1, TACO1, HSD17B1, MRPL58, SNORA65, LOC283922, SDHA, GUSBP15, MUM1, LOC150776, CDK5RAP3, MPIG6B, COG8, SNORD12, TAF5L, SNORD68, RGS5, LOC100505564, ACSBG1, NPIPB11, DIS3L2, SMPDL3A,
CIDEB, FBXL8, UTP18, ZFAND2A, SNORD18C, LOC100505870, SAP30BP, RFTN2, LRRC70, ZEB1-AS1, NT5C, MRPL44, KLRA1P, RPS15, CDK10, SPATA7, C19orf25, HSDL2-AS1, FAM151B, STX2, NEDD8-MDP1, NDUFS7, C8G, NUBP2, NSL1,
ADPGK-AS1, BRAT1, MIA3, ATP2B1-AS1, SGTA, SP140, ARF1, IMP3, MAD1L1, ACD, ANTXR2, GRWD1, PKLR, MZT2B, C12orf43, DYNLT2, C1orf220, COQ8A, ST20-AS1, SFSWAP, TRIP13, PTPRCAP, GLTPD2, NEIL1, PDE4D,
ANKRD13D, CEP72, STAG3L4, LINC00910, LINC00115, NEDD8, N4BP2L2-IT2, SUGT1P3, LINC01126, ARFGAP2, KIF28P, CACNB2, RHOT2, MIR1914, BTG1, GLIDR, LYPLAL1, ATXN7L2, DHRS4L1, HSF4, SSNA1, LOC100287290, MATCAP1, COG2, SPOUT1,
MED24, COQ4, NBR2, VPS33B, MTERF4, SPON2, KCNIP2-AS1, SNHG29, STARD3, LOC730098, LOC100506014, SNORD18B, CPNE1, WIPI2, SNHG7, SP2, DUSP28, ANAPC2, UNK, ZNF276, CDHR5, IPO4, CIAO2B, PCSK4, PANK4,
RBM19, PSMG3, SNORD97, DDX51, DAZAP1, NTAQ1, PDF, SNORD42A, ANAPC5, GMPR2, HNF1A, C11orf68, ING5, SCAMP1-AS1, RPP38-DT, MIR3934, NOXRED1, SNORA26, RBFA, THAP7-AS1, ITIH4, NOP9, FTX, CHRNA10, EEIG2,
CSNK1G2, GEM, RNA28S5, AGBL2, LOC728024, DEAF1, MRPS27, AFG3L1P, NEO1, CEP95, KIAA0825, LINC01521, PSMC3IP, NAGPA, PRH1-PRR4, C20orf144, CLDN20, TNXB, MTRF1L, H1-10, INTS15, ADAMTS6, TMEM145, CKMT2-AS1, TMX3,
RNPS1, MIR7-1, RPLP1, ULK3, TRIM65, MIR4271, LOC644794, SLC26A6, DDB2, METAP1D, SUFU, SNORA21, METTL17, UBALD1, NAP1L4, INSRR, EFEMP2, ZNF830, MIR3615, RAPSN, RCC1L, MOB2, KCTD2, NARF-IT1, SRP68,
ZNF513, ZNF575, SHPK, BBS4, INPP5E, EDC4, MYH3, ALG1, EEF2KMT, ZNRF2P1, IMP4, MIR4722, RPL19P12, C17orf75, SNHG32, PSMG3-AS1, HEATR6, CCNL2, C12orf76, ZGLP1, EYS, MIR4707, ANP32A-IT1, ZNF408, MIR4712,
NOP53, TSG101, PABIR1, CCDC28A, LOC143666, NUP85, NADK, MIR4690, TRAPPC12, LOC100508329, SAXO2, CORO7-PAM16, MNT, TEDC2, SNORA17A, LOC100652925, MBD1, CXXC1, KTI12, SLC15A4, SNX1, SPSB3, IFT20, SNX13, LOC646903,
RTTN, UBE2J2, CAPN10, NHLH1, SNAP47, CFAP44, UCN, SCARNA15, ZBTB32, ABHD16B, FANCF, GFER, AQP11, PNPLA7, CASKIN1, G6PC3, LOC100270804, H1-10-AS1, POLG, ID2-AS1, CRNDE, ZFYVE19, PMPCA, ENTR1, NME3,
FTCD, H2AC15, RPGR, SPATA33, NSUN5P2, LINC00235, CATSPERD, PLXNC1, MAMDC4, HNRNPDL, PCGF6, NME9, PAXX, CHPT1, INTS2, TLNRD1, TMEM240, ROBO3, MIS12, LOC100272217, LOC391322, PKD1, UQCC4, MRPS2, TBC1D13,
MAEA, MIR641, POLI, OGFOD2, WFIKKN1, MTCL3, RECQL5, SNORD55, LOC100129917, PIGL, SNORD15A, TOLLIP-DT, MRPS34, RPLP2, FBXW5, C9orf163, MIDN, RAPGEF4, LRRC37A4P, TPGS1, NCKIPSD, SERINC4, SLC23A3, SF3A2, ACSF3,
PIDD1, TBX21, CHST12, PAXIP1-DT, QSOX2, RPL35, ZC3H12C, ZNF407-AS1, CAMTA2, NAT9, TRAF2, H2BC18, BRCA1, SDF4, WRAP73, CRAT, RNF166, ITGA2B, DNAJC17, LOC100287329, STAB2, LOC100132287, POLL, NAGPA-AS1, WBP1L,
AGAP2, PHLPP1, SURF6, DDX5, PIP4P1, AP3S2, MRM1, VPS4A, LINC02210, PSMD3, ZNF561-AS1, PODNL1, GRB2, TCF3, KCNJ13, DOLPP1, RBM44, LOC100506548, INTS11, PDCD11, DNAJC30, GJC2, EHMT1, TMEM101, H2BC21,
PROCA1, SRRM2-AS1, SLC25A22, TMUB2, METTL2A, TVP23A, SHISAL2B, MPG, PUS1, LTB4R2, TSHZ1, C1QTNF12, LOC652276, LOC728715, MRPL43, CFP, VARS2, MRM2, NELFA, E2F4, WDR33, ADAT3, RRM2, NUBP1, CAPS2,
WDFY2, MCM5, POLR1HASP, KMT5A, PIF1, MRPL28, RAB2B, EIF3H, NEMP2, UQCR11, ZNF598, MKS1, SNORD104, CHADL, NR1D1, TNFSF13B, LOC100289511, MAN1A1, EIF2B5, TMEM259, SNORA71A, TRAF7, CRADD, TAF1C, BTD,
FOXK1, D2HGDH, RNF126, LOC100630918, MCTS2, WDR90, DCAF4L1, ERLEC1, NKPD1, MIR4737, ENDOG, COPS7B, C15orf62, BBC3, DPH7, DPM2, SELENOW, SLC71A3P, PYCR2, NBEA, KAT2A, GABPB1-IT1, CCDC191, FANCA, REXO4,
AGAP2-AS1, ELOB, LOC440028, DNAH12, COX7A1, PPP1R3E, RNASEH1-DT, THAP11, NDOR1, USP30-AS1, EME2, TERF2IP, STK39, MIR1909, ARPIN-AP3S2, STX1A, AARSD1, SEMA3F-AS1, SMG1P1, KCNIP2, SNAI3-AS1, RADX, PLCH2, SMG9, CACTIN-AS1,
HIC1, ZBTB49, ATG16L2, MIR4754, DDX55, CEP83-DT, ARFIP2, GGA3, SOCS2, C1QTNF3-AMACR, SNORD49B, REXO1, PRC1, RCE1, DHX38, C3orf49, PIP4K2B, MAN1B1, HSPB6, NEK8, PER1, RPL13, DNLZ, TMEM248, RNF216P1,
NPHP4, GNB3, LRRC56, SNORA27, LTB4R, RAB35, ADPGK, ILKAP, SLC9A5, SOX15, NPIPA2, BCL7B, ANPEP, TMED6, URM1, LINC00174, PCBP1-AS1, DHX30, ERMAP, ANGEL2, MRPL45P2, TMEM106B, CADPS2, CAPN3, NOP14-AS1,
MIR5047, LOC730081, GJA9, FNDC8, FBXL15, SMPD4, NICOL1, ALG2, PAXIP1-AS2, WASH3P, RABGEF1, MLX, RSPH4A, MTRR, KLHDC1, CHCHD5, SPG7, IBA57, SNORA10, ABHD17A, CACTIN, RABL6, ZFPM1, MAPK12, CENPT,
BATF3, CDK9, DIDO1, POC1B, LRRC74BNL, DISP2, MTHFSD, POC1B-GALNT4, CTBP1, GUF1, MRPL55, MAN2C1, GUK1, ANKMY1, ZMYND19, C1QTNF3, STK11, CELF6, BTBD2, RNF13, LOC100134368, CYTH2, IKBKB, IFFO1, EFL1,
LOC100507656, NDUFB8, CCDC57, UBN1, SLC9B2, PARGP1, ZNF134, CDK3, NTHL1, DYNC2I2, TOR2A, LOC100507412, ST20, UBXN1, PARP16, MIRLET7D, FRMD8, ERCC3, GPR75-ASB3, KDSR, DUT, LRGUK, PAN3-AS1, ERP29, SNORD65,
LRRC73, HYAL3, LPCAT1, GLYCTK, CROCC, SART3, TMEM218, SCAMP4, NCR3LG1, SNX8, SNORD103B, MIR4746, HCN3, RSAD1, MGC15705, PHPT1, MRPS11, ELAPOR1, LOC100129215, TAF6L, TRMO, ZC3H18, SP110, TXNL1, ANKRD65,
SNORD60, LINC00847, ASB3, CTBP1-AS, DBF4B, LOC283588, KCNAB1, VKORC1L1, SNORD95, MIR3064, AMACR, TNIK, EIF3F, TMEM11, MFSD11, AURKAP1, R3HDM4, HYPK, ZNF335, EDF1, BICRA, MIER2, TMEM208, NXT1, MICAL1,
WDR18, ERCC6L2-AS1, FHIP1B, GRK5, TMEM87A, SLC7A6, INTS6-AS1, EXOC7, EEF1B2, LOC100293044, ZNF671, DENND1A, TXNL4A, LOC100288778, LMNTD2, MELTF-AS1, LRRN4CL, CAT, ANKRD40, XPO5, RASA1, CNPY3, AP3M2, DRP2, MADD,
TELO2, PAXIP1, MAN1B1-DT, METTL3, NUP88, RNF220, AXIN1, LOC646214, IRX5, DECR2, LOC644656, ZACN, GSPT2, C1orf159, MIR943

Gene set: OVCAR-4
